microRNA set: negative regulation of hepatic stellate cell migration (GO:0061871)
Species: Mus musculus
Database: miEAA, GO Annotations indirect mature

microRNAs (6):
- mmu-let-7b-5p
- mmu-miR-124-3p
- mmu-miR-26a-5p
- mmu-miR-34b-5p
- mmu-miR-362-5p
- mmu-miR-375-3p
